Organism: Caenorhabditis elegans
Source: Alliance of Genome Resources curated wild-type expression

Genes expressed here (5):
- egl-18 (Putative transcription factor egl-18): (Nematoda Life Stage, in situ reporter) PMID:11532911
- elt-6 (Transcription factor elt-6): (Nematoda Life Stage, in situ reporter) PMID:11532911
- hlh-2 (Helix-loop-helix protein hlh-2): (Nematoda Life Stage, immunohistochemistry) PMID:9187144
- med-1 (GATA-type domain-containing protein): (Nematoda Life Stage, in situ reporter) PMID:11463373
- pha-4 (Defective pharyngeal development protein 4): (Nematoda Life Stage, immunohistochemistry) PMID:9649499

Structure: MSpapp
embryonic cell
Identifier: WBbt:0006201
Parent terms: is a embryonic cell
